Compound: valacyclovir
Species: Homo sapiens
Database: DSigDB
Evidence: text mining of abstracts

Genes named with it (3):
- CD4 (CD4 molecule): PMID 24504006, 22701683, 21106086, 22509337, 22700667, 22355437
- DDR2 (discoidin domain receptor tyrosine kinase 2): PMID 22155691, 22149031, 21056516, 21078929, 21844505, 21699441
- SLC15A1 (solute carrier family 15 member 1): PMID 23924683, 20862774, 20862774, 23264448, 23264448, 19957998
